Organism: Homo sapiens
Source: Probes & Drugs

Targets (4):
- EGFR (epidermal growth factor receptor): covalent; biochemical pActivity 8.22; cellular pActivity 8.46
- ERBB2 (erb-b2 receptor tyrosine kinase 2): covalent; biochemical pActivity 7.92; cellular pActivity 7.92
- ERBB4 (erb-b2 receptor tyrosine kinase 4): covalent; biochemical pActivity 8.52; cellular pActivity 8.52
- JAK3 (Janus kinase 3): cellular pActivity 5.16

Compound: PD137122
